alpha-(1->6)-fucosyltransferase activity
Mus musculus, Gene Ontology annotations

Catalysis of the transfer of an L-fucosyl group from GDP-beta-L-fucose to an acceptor molecule to form an alpha-(1->6) linkage.

Identifier: GO:0046921
Synonyms: alpha(1,6)-fucosyltransferase activity; alpha-(1,6)-fucosyltransferase activity; alpha-1,6-fucosyltransferase activity
Parent terms: is a fucosyltransferase activity
Child terms with annotated genes: glycoprotein 6-alpha-L-fucosyltransferase activity (1)
Aspect: molecular function
Evidence codes: IBA biological aspect of ancestor; IEA electronic annotation; IMP mutant phenotype

Genes annotated directly (1):
- Fut8 (fucosyltransferase 8): enables, IMP (has input Tgfbr2) PMID:16236725; IMP (occurs in lung) PMID:16236725; IMP (occurs in brain) PMID:16236725; IMP (occurs in early embryonic cell (metazoa)) PMID:17043354; 3 more
